Organism: Rattus norvegicus
Source: Gene Ontology annotations
Aspect: biological process
Evidence codes: IDA direct assay

Genes annotated directly (1):
- Slc6a4 (solute carrier family 6 member 4): involved in, IDA PMID:12220705

GO term: response to oxidopamine
Any process that results in a change in state or activity of a cell or an organism (in terms of movement, secretion, enzyme production, gene expression, etc.) as a result of an oxidopamine stimulus.
Identifier: GO:1905841
Parent terms: is a response to catecholamine
